Enteroendocrine_cell
Homo sapiens, Enrichr library Jensen TISSUES

Set type: genes or proteins expressed in a tissue or cell type
Resource: http://tissues.jensenlab.org/

Genes (35):
- ATOH1 (atonal bHLH transcription factor 1)
- CCK (cholecystokinin)
- CCL28 (C-C motif chemokine ligand 28)
- CHGA (chromogranin A)
- DPP4 (dipeptidyl peptidase 4)
- FFAR2 (free fatty acid receptor 2)
- FFAR3 (free fatty acid receptor 3)
- FFAR4 (free fatty acid receptor 4)
- GAST (gastrin)
- GCG (glucagon)
- GHRL (ghrelin and obestatin prepropeptide)
- GIP (gastric inhibitory polypeptide)
- GLP2R (glucagon like peptide 2 receptor)
- GNAT3 (G protein subunit alpha transducin 3)
- GPBAR1 (G protein-coupled bile acid receptor 1)
- GPR119 (G protein-coupled receptor 119)
- HSA-LET-7G-3P
- INS (insulin)
- INSL5 (insulin like 5)
- LGR5 (leucine rich repeat containing G protein-coupled receptor 5)
- NEUROD1 (neuronal differentiation 1)
- NEUROG3 (neurogenin 3)
- NTS (neurotensin)
- PPY (pancreatic polypeptide)
- PYY (peptide YY)
- RXFP4 (relaxin family peptide/INSL5 receptor 4)
- SCT (secretin)
- SLC5A1 (solute carrier family 5 member 1)
- SST (somatostatin)
- STC1 (stanniocalcin 1)
- TAS1R1 (taste 1 receptor member 1)
- TAS1R2 (taste 1 receptor member 2)
- TAS1R3 (taste 1 receptor member 3)
- TRPA1 (transient receptor potential cation channel subfamily A member 1)
- TRPM5 (transient receptor potential cation channel subfamily M member 5)
